glucosylceramide biosynthetic process
Mus musculus, Gene Ontology annotations

The chemical reactions and pathways resulting in the formation of glucosylceramides, any compound composed of a ceramide backbone covalently linked to a glucose. The glucose can be further elongated with the sequential addition of various carbohydrate units.

Identifier: GO:0006679
Synonyms: glucosylceramide anabolism; glucosylceramide biosynthesis; glucosylceramide formation; glucosylceramide synthesis
Parent terms: is a glucosylceramide metabolic process; is a glycosphingolipid biosynthetic process; is a ceramide biosynthetic process
Aspect: biological process
Evidence codes: IBA biological aspect of ancestor; IEA electronic annotation; IMP mutant phenotype; ISO sequence orthology

Genes annotated directly (2):
- Fa2h (fatty acid 2-hydroxylase): involved in, IMP PMID:21628453
- Ugcg (UDP-glucose ceramide glucosyltransferase): involved in, IMP PMID:10430909; IMP PMID:16109770; IMP PMID:22851168; IMP PMID:23748427; 3 more
